Organism: Mus musculus
Source: MSigDB 2026.2.Mm, GO biological process

Members (59):
Adcy1, Adcy10, Adcy2, Adcy3, Adcy4, Adcy5, Adcy6, Adcy7, Adcy8, Adcy9, Adcyap1, Adcyap1r1, Adnp, Ampd2, Atp2b2, Cacnb4, Cartpt, Cnp, Ednrb, Epha2, Gm45837, Gnat1, Guca2b, Gucy1a1, Gucy1a2,
Gucy1b1, Gucy1b2, Gucy2c, Gucy2d, Gucy2e, Gucy2f, Gucy2g, Hrh3, Nppa, Nppb, Nppc, Npr1, Npr2, Npr3, Ntsr1, Ostn, Pde10a, Pde1a, Pde4a, Pde4b, Pde4c, Pde4d, Pde5a, Pde7a, Pde7b,
Pde8a, Pde8b, Pde9a, Ptger2, Ptger3, Ptger4, Pth2, Rora, Rundc3a

Gene list: GOBP_CYCLIC_NUCLEOTIDE_METABOLIC_PROCESS
cyclic nucleotide metabolic process
Exact source: GO:0009187
